# cellular response to dexamethasone stimulus (GO:0071549)

Organism: Mus musculus
Source: miEAA, GO Annotations indirect mature

microRNAs (45):
- mmu-miR-377-3p
- mmu-miR-329-3p
- mmu-miR-466i-3p
- mmu-miR-28c
- mmu-miR-30e-5p
- mmu-miR-467f
- mmu-miR-1199-5p
- mmu-miR-7001-3p
- mmu-miR-149-5p
- mmu-miR-106b-5p
- mmu-miR-466q
- mmu-miR-24-3p
- mmu-miR-3473c
- mmu-miR-7b-5p
- mmu-miR-133a-3p
- mmu-miR-3065-5p
- mmu-miR-26a-5p
- mmu-miR-362-5p
- mmu-miR-883b-3p
- mmu-miR-1897-5p
- mmu-miR-3098-5p
- mmu-miR-466f-3p
- mmu-miR-20a-5p
- mmu-miR-130b-3p
- mmu-miR-883a-5p
- mmu-miR-3057-5p
- mmu-miR-181a-5p
- mmu-miR-5130
- mmu-miR-223-3p
- mmu-miR-669c-3p
- mmu-miR-221-3p
- mmu-miR-7a-5p
- mmu-miR-375-3p
- mmu-miR-181b-5p
- mmu-miR-28b
- mmu-miR-362-3p
- mmu-miR-129-5p
- mmu-miR-17-5p
- mmu-miR-425-5p
- mmu-miR-136-5p
- mmu-miR-883a-3p
- mmu-miR-384-3p
- mmu-miR-29b-2-5p
- mmu-miR-342-3p
- mmu-miR-706
